fermentative metabolism: abnormal
Saccharomyces cerevisiae S288C, Saccharomyces Genome Database phenotype annotations

Growth with energy derived from fermentation; growth on a fermentable carbon source such as glucose.

Genes whose perturbation gives this phenotype (2):
- BTN2 (Btn2p): null, classical genetics, BTN2 deletion increases fermentative capacity in flor strain 11.3, but decreases fermentative capaci PMID:18554307
- SIT4 (type 2A-related serine/threonine-protein phosphatase SIT4): null, classical genetics PMID:16764994
